microRNA set: protein deneddylation (GO:0000338)
Species: Mus musculus
Database: miEAA, GO Annotations indirect mature

microRNAs (24):
mmu-miR-410-3p, mmu-miR-466m-3p, mmu-miR-1936, mmu-miR-17-5p, mmu-miR-335-3p, mmu-miR-344e-3p, mmu-miR-466o-3p, mmu-miR-15a-5p, mmu-miR-1930-5p, mmu-miR-344d-3p, mmu-miR-3065-5p, mmu-miR-1905, mmu-miR-1264-3p, mmu-miR-329-3p, mmu-miR-490-3p, mmu-miR-484, mmu-miR-466f-3p, mmu-miR-9-5p, mmu-miR-34b-3p, mmu-miR-501-5p, mmu-miR-421-3p, mmu-miR-362-3p, mmu-miR-466i-3p, mmu-miR-706
